Organism: Homo sapiens
Source: Harmonizome dataset HuBMAP ASCT+B Annotations
Set type: cell type
Association: gene-cell type associations from curated genetic association studies
Measurement: association by various assays and literature curation

Genes (10):
COL14A1 COL1A1 COL1A2 COL3A1 FBN1 FN1 IGFBP6 LUM MGP OGN

Set: Thoracic thymus_CT1_thymic interlobular fibroblast
Link: http://purl.obolibrary.org/obo/CL_0009079
